Organism: Homo sapiens
Source: Gene Ontology annotations
Aspect: cellular component
Evidence codes: IDA direct assay; IEA electronic annotation; ISS sequence or structural similarity

Genes annotated directly (3):
- GABBR1: part of, IEA
- GABBR2: part of, IDA PMID:15304491
- GABRA1: part of, ISS

Further genes annotated to more specific terms (18):
GABRA5, GABRB1, GABRG3, GABRG1, GABRA2, GABRA4, GABRD, GABRE, GABRR3, GABRQ, GABRB2, GABRR1, GABRP, GABRA3, GABRG2, GABRR2, GABRA6, GABRB3

GO term: GABA receptor complex
A protein complex which is capable of GABA receptor activity. Upon binding of gamma-aminobutyric acid (GABA) it transmits the signal from one side of the membrane to the other to initiate a change in cell activity. Major inhibitory receptor in vertebrate brain. Also found in other vertebrate tissues, invertebrates and possibly in plants. Effective benzodiazepine receptor.
Identifier: GO:1902710
Synonyms: gamma-aminobutyric acid receptor complex
Parent terms: is a signaling receptor complex
Child terms with annotated genes: GABA-A receptor complex (19); G protein-coupled GABA receptor complex (2)
